Organism: Caenorhabditis elegans
Source: WormEnrichr library GO Biological Process GeneRIF Predicted zscore
Set type: genes predicted for the term from their co-expression with genes already linked to it

Genes (200):
ama-1, ani-1, apc-1, apc-17, apr-1, aspm-1, athp-1, athp-2, atm-1, B0205.9, bltp-2, bmk-1, btf-1, C28A5.1, C50B6.3, C50F2.2, capg-1, ccep-97, cdc-5L, cdk-1, cdk-2, cdl-1, cec-6, ced-9, citk-1,
citk-2, cku-70, cpsf-1, crml-1, cye-1, cyk-4, dcr-1, ddx-17, dna-2, dnsn-1, dpy-28, drp-1, drsh-1, dsh-2, duo-1, duo-3, ect-2, efl-1, eftu-2, emb-5, ergo-1, evl-14, F12F6.1, F33E11.3, F54E12.2,
F56D2.2, fcd-2, gcn-2, glel-1, glh-3, glp-1, gon-4, gpr-2, gsox-1, hat-1, hcf-1, hcp-1, hcp-2, hcp-4, hcp-6, herd-1, him-1, him-17, hira-1, hrde-1, hsr-9, htp-3, icp-1, ifet-1, imb-2,
imb-3, ints-1, isw-1, kle-2, klp-18, klp-19, let-711, lex-1, lin-13, lin-35, lin-49, lin-5, lin-53, mat-3, mcd-1, mcm-10, mcm-2, mcm-3, mcm-4, mcm-7, mel-28, mes-4, met-2, mip-2, mog-1,
morc-1, mre-11, msh-2, msh-6, mtr-4, mus-101, mut-7, nasp-2, nefr-1, nemp-1, nfi-1, nmy-2, npp-10, npp-14, npp-15, npp-21, npp-3, npp-5, npp-6, npp-8, orc-4, par-4, parg-1, pcmd-1, pfs-2,
phf-10, pig-1, plk-1, pola-1, pold-1, pole-1, ppm-1.D, ppm-1.G, prp-8, rga-3, rgr-1, rha-1, rif-1.1, rnr-1, rod-1, rpb-2, rpn-2, rrf-3, sas-1, scc-1, scc-2, scc-3, sdc-1, sep-1, set-2,
set-21, set-9, sftb-1, sin-3, skp-1, smc-3, smc-4, smc-6, smgl-2, smrd-1, snpc-4, snrp-200, spd-1, spd-5, spt-16, spt-5, srgp-1, srrt-1, sumv-1, swsn-2.2, swsn-7, syf-1, syf-3, T07C4.3, T16G12.6,
T24B8.7, tba-2, tbb-1, tbcd-1, teg-4, thoc-1, tim-1, top-2, tpp-2, trr-1, uba-2, ubq-1, ubr-5, ulp-2, wee-1.3, Y110A7A.9, Y119C1A.1, Y48G1C.8, Y53F4B.9, Y77E11A.7, ythc-2, zen-4, ztf-20, zyg-12, zyg-9

Gene list: centromere complex assembly (GO:0034508)
